GOMF_MICROTUBULE_STABILIZING_ACTIVITY
Homo sapiens, MSigDB 2026.2.Hs, GO molecular function

microtubule stabilizing activity

Exact source: GO:0140778

Members (5):
- MAP7D2 (MAP7 domain containing 2)
- MAP2 (microtubule associated protein 2)
- MAPT (microtubule associated protein tau)
- MAP4 (microtubule associated protein 4)
- LIMA1 (LIM domain and actin binding 1)
